# dopamine beta-hydroxylase deficiency pathway

Organism: Rattus norvegicus
Source: Rat Genome Database Pathway Ontology annotations
Evidence codes: ISO sequence orthology

A condition resulting from alterations in the pathways of norepinephrine and epinephrine biosynthesis due to defects in the dopamine beta-hydroxylase gene (DBH). DBH catalyzes the conversion of dopamine to norepinephrine, in turn the precursor to epinephrine.

Genes annotated directly: ISO from SMPDB (17):
Aldh3a1 Aoc1 Comt Dbh Dct Ddc Fah Got1 Gstz1 Haao Hgd Hpd Maoa Mif Pnmt Tat Tyr

Identifier: PW:0002208
Synonyms: dopamine beta hydroxylase deficiency pathway
Parent terms: is a autonomic nervous system disease pathway
